Organism: Homo sapiens
Source: Harmonizome dataset Pathway Commons Protein-Protein Interactions
Set type: interacting protein
Association: protein-protein associations from low-throughput or high-throughput protein-protein interaction data
Measurement: association by data aggregation

Genes (41):
GNG5, GNG10, GNA15, SAG, WNT3A, GNB1, GNG4, RRAGC, SFRP4, ARRB1, GNA14, DVL3, UQCR11, GNG13, GNG8, GNB3, GNG7, GNA11, ARR3, DVL1, PORCN, FRZB, SFRP2, SFRP1, CER1,
ARRB2, GNG3, DACT1, GNG2, GNB2, GNG12, FZD9, TMED5, SFRP5, CTNNB1, HCK, GNB4, GNAQ, DVL2, FZD1, AQP5

Gene set: WNT2
wingless-type MMTV integration site family member 2. This gene is a member of the WNT gene family. The WNT gene family consists of structurally related genes which encode secreted signaling proteins. These proteins have been implicated in oncogenesis and in several developmental processes, including regulation of cell fate and patterning during embryogenesis. Alternatively spliced transcript variants have been identified for this gene. [provided by RefSeq, Jul 2008] (NCBI Entrez Gene Database, 7472)
Link: http://www.ncbi.nlm.nih.gov/gene/7472
